GO term: focal adhesion
Species: Mus musculus
Database: Gene Ontology annotations
Description: A cell-substrate junction that anchors the cell to the extracellular matrix and that forms a point of termination of actin filaments. In insects focal adhesion has also been referred to as hemi-adherens junction (HAJ).
Identifier: GO:0005925
Synonyms: connecting hemi-adherens junction; focal contact; HAJ; hemi-adherens junction
Parent terms: is a cell-substrate junction
Aspect: cellular component
Evidence codes: IBA biological aspect of ancestor; IDA direct assay; IEA electronic annotation; IMP mutant phenotype; ISO sequence orthology; ISS sequence or structural similarity; TAS traceable author statement

Genes annotated directly (86):
- Actb (actin, beta): located in, ISS
- Actg1 (actin, gamma, cytoplasmic 1): located in, ISS
- Actn1 (actinin, alpha 1): located in, TAS PMID:15841212; IEA; ISO
- Actn4 (actinin alpha 4): located in, IDA PMID:16837921
- Adgrb1 (adhesion G protein-coupled receptor B1): located in, IDA PMID:20888903; IEA
- Ajuba (ajuba LIM protein): located in, IDA PMID:15728191
- Arhgap24 (Rho GTPase activating protein 24): is active in, IBA | located in, IDA (part of podocyte) PMID:21911940; IEA
- Arpc2 (actin related protein 2/3 complex, subunit 2): located in, IDA PMID:12473693
- Asap3 (ArfGAP with SH3 domain, ankyrin repeat and PH domain 3): is active in, IBA | located in, IEA; ISS; ISO
- Bcar1 (breast cancer anti-estrogen resistance 1): is active in, IBA | located in, IDA PMID:15728191; ISS; IEA; ISO
- Bcar3 (breast cancer anti-estrogen resistance 3): located in, IMP PMID:22801373; IEA
- Bloc1s6 (biogenesis of lysosomal organelles complex-1, subunit 6, pallidin): is active in, IDA PMID:19116644; IBA
- Cav1 (caveolin 1, caveolae protein): colocalizes with, IDA PMID:12091389; IBA; IEA; ISO | located in, ISO
- Cav2 (caveolin 2): colocalizes with, IDA PMID:12091389; IBA; IEA; ISO
- Cav3 (caveolin 3): colocalizes with, IBA
- Cfl1 (cofilin 1, non-muscle): located in, IEA; ISO PMID:29162887
- Clasp1 (CLIP associating protein 1): colocalizes with, ISO
- Clasp2 (CLIP associating protein 2): colocalizes with, ISO
- Coro2b (coronin, actin binding protein, 2B): located in, IDA (part of podocyte) PMID:29162887; IEA; ISO (part of podocyte) PMID:29162887
- Cttn (cortactin): colocalizes with, ISS; IEA | located in, IEA; ISO
- Dag1 (dystroglycan 1): colocalizes with, IEA; ISO | located in, ISO; IEA
- Dst (dystonin): is active in, IBA | located in, IDA PMID:14576348; IDA PMID:16289082
- Efna1 (ephrin A1): is active in, IEA; ISO
- Enah (ENAH actin regulator): is active in, IBA | located in, IDA PMID:8861907; IEA; ISO
- Epb41l5 (erythrocyte membrane protein band 4.1 like 5): located in, IDA PMID:18794329
- Epha2 (Eph receptor A2): is active in, ISO | located in, ISS; IEA; ISO
- Evl (Ena-vasodilator stimulated phosphoprotein): is active in, IBA | located in, IDA PMID:10945997
- Fermt1 (fermitin family member 1): is active in, IBA | located in, IDA (part of fibroblast) PMID:16876785; IDA (part of keratinocyte) PMID:16876785; IEA; ISO
- Fermt2 (fermitin family member 2): is active in, IBA | located in, ISS; IEA; ISO; ISO PMID:29162887
- Flnb (filamin, beta): located in, IDA PMID:11807098
- Flrt1 (fibronectin leucine rich transmembrane protein 1): colocalizes with, IDA PMID:16872596 | located in, IEA
- Flrt2 (fibronectin leucine rich transmembrane protein 2): colocalizes with, IDA PMID:16872596 | located in, IEA
- Flrt3 (fibronectin leucine rich transmembrane protein 3): colocalizes with, IDA PMID:16872596 | located in, IEA
- Gsn (gelsolin): colocalizes with, IDA PMID:23325791
- Ilk (integrin linked kinase): is active in, IBA | located in, IDA PMID:12432066; IDA (part of outflow tract) PMID:15565145; IDA (part of fibroblast) PMID:23658024; IEA; 2 more
- Iqgap1 (IQ motif containing GTPase activating protein 1): located in, IDA PMID:24841562; ISO; IEA
- Itga2b (integrin alpha 2b): located in, IDA (part of trophoblast cell; part of trophectoderm) PMID:15031111
- Itga5 (integrin alpha 5 (fibronectin receptor alpha)): colocalizes with, IEA; ISO | located in, ISS; IEA; ISO; ISO PMID:29162887
- Itgav (integrin alpha V): located in, ISS; IEA; ISO; ISO PMID:29162887
- Itgb1 (integrin beta 1 (fibronectin receptor beta)): colocalizes with, IEA; ISO | is active in, IBA; ISO | located in, ISO; ISS; IEA; ISO PMID:29162887
- Itgb3 (integrin beta 3): is active in, IBA | located in, IDA PMID:29038237; IEA; ISO
- Itgb5 (integrin beta 5): is active in, IBA | located in, IDA PMID:18794329; IEA
- Lasp1 (LIM and SH3 protein 1): is active in, IBA | located in, IDA PMID:15465019
- Limk1 (LIM domain kinase 1): located in, IDA PMID:15023529; IDA PMID:16399995
- Lims1 (LIM and senescent cell antigen-like domains 1): colocalizes with, ISO | is active in, IBA | located in, IDA PMID:12432066; IDA PMID:12651156; IEA; ISO
- Lims2 (LIM and senescent cell antigen like domains 2): is active in, IBA | located in, IDA PMID:12651156; IEA; ISO
- Lpp (LIM domain containing preferred translocation partner in lipoma): is active in, IBA | located in, ISO
- Lpxn (leupaxin): is active in, IBA | located in, IDA PMID:19917054; IEA; ISO
- Lrp1 (low density lipoprotein receptor-related protein 1): is active in, IMP PMID:32546759
- Map2k1 (mitogen-activated protein kinase kinase 1): located in, TAS PMID:19565474; IEA
- Map2k2 (mitogen-activated protein kinase kinase 2): located in, TAS PMID:19565474; IEA
- Map4k4 (mitogen-activated protein kinase kinase kinase kinase 4): located in, IDA (part of keratinocyte) PMID:25490267; ISO
- Mapk1 (mitogen-activated protein kinase 1): located in, TAS PMID:19565474; IEA
- Mapk3 (mitogen-activated protein kinase 3): located in, TAS PMID:19565474; IEA
- Mapre2 (microtubule-associated protein, RP/EB family, member 2): located in, IDA (part of keratinocyte) PMID:25490267; IEA; ISO
- Misp (mitotic spindle positioning): colocalizes with, ISS; ISO | located in, IEA; ISO
- Myh9 (myosin, heavy polypeptide 9, non-muscle): colocalizes with, IDA PMID:23325791
- Nexn (nexilin): is active in, IBA | located in, ISO
- Nphs1 (nephrosis 1, nephrin): located in, IDA PMID:29162887
- Nrp1 (neuropilin 1): is active in, IBA | located in, IDA PMID:24863063; IEA; ISO
- Pak1 (p21 (RAC1) activated kinase 1): located in, TAS PMID:14580336; IEA
- Palld (palladin, cytoskeletal associated protein): located in, IDA PMID:10931874; IEA; ISO
- Parva (parvin, alpha): is active in, IBA | located in, IDA PMID:11134073; IDA PMID:11171322; IDA PMID:23658024; IEA; 2 more
- Parvg (parvin, gamma): is active in, IBA | located in, IEA
- Peak1 (pseudopodium-enriched atypical kinase 1): is active in, IBA | located in, IDA PMID:20534451; IEA; ISO
- Pik3r2 (phosphoinositide-3-kinase regulatory subunit 2): located in, IDA PMID:25217619
- Ptk2 (PTK2 protein tyrosine kinase 2): is active in, IBA; ISO | located in, IDA PMID:10699171; IDA PMID:11784865; IDA PMID:15728191; IDA (part of fibroblast; part of embryo) PMID:16405917; 3 more
- Ptpn11 (protein tyrosine phosphatase, non-receptor type 11): is active in, IEA; ISO
- Ptpra (protein tyrosine phosphatase receptor type A): located in, IMP PMID:22801373; IEA
- Ptprc (protein tyrosine phosphatase receptor type C): located in, IDA PMID:9197241
- Pxn (paxillin): is active in, IBA | located in, IDA PMID:10809671; TAS PMID:11784865; IDA PMID:11807098; TAS PMID:11825902; 10 more
- Rhou (ras homolog family member U): is active in, ISO | located in, ISS; IEA; ISO
- Sdc4 (syndecan 4): is active in, IBA | located in, ISO; IEA
- Slc6a4 (solute carrier family 6 (neurotransmitter transporter, serotonin), member 4): located in, IDA PMID:29038237; IEA
- Sorbs3 (sorbin and SH3 domain containing 3): colocalizes with, ISO | located in, IDA PMID:9885244; IEA
- Src (src proto-oncogene, non-receptor tyrosine kinase): located in, IMP PMID:22801373; IEA
- Svil (supervillin): located in, IDA PMID:12711699
- Tgfb1i1 (transforming growth factor beta 1 induced transcript 1): is active in, IBA | located in, IDA PMID:11784865; IDA (part of podocyte) PMID:25071083; IEA; ISO
- Tln1 (talin 1): is active in, IBA | located in, IDA PMID:11807098; IDA PMID:27410476; IEA; ISS; 1 more
- Tns1 (tensin 1): is active in, IBA | located in, IDA PMID:9087448; IEA; ISO; ISO PMID:11023826
- Vasp (vasodilator-stimulated phosphoprotein): is active in, IBA | located in, IDA PMID:15148305; IEA; ISO
- Vcl (vinculin): is active in, IBA | located in, IDA PMID:12711699; IDA PMID:15883197; IDA PMID:24036928; IDA PMID:25217619; 4 more
- Wdr72 (WD repeat domain 72): located in, IMP PMID:35181734
- Xirp1 (xin actin-binding repeat containing 1): colocalizes with, ISO
- Xirp2 (xin actin-binding repeat containing 2): colocalizes with, IBA; IEA; ISO
- Zyx (zyxin): is active in, IBA | located in, IDA PMID:24841562; ISO; IEA

Genes annotated directly: located in, ISS; IEA; ISO (12):
Avil, Grb7, Thsd1, Cpne3, Cass4, Lima1, Fes, Slc9a5, Limd1, Fam107a, Prag1, Focad

Genes annotated directly: located in, ISO (42):
Abcb4, Afap1, Alkbh6, Arl14ep, Armc5, Atp6v0a2, Dnd1, Gfral, H60b, Il16, Il1rl1, Irf2, Itga11, Itga8, Jak2, Keap1, Klf11, Lcp1, Lmln, Mdc1, Oprm1, Pak2, Ppfia1, Raet1a, Raet1b,
Raet1c, Raet1d, Raet1e, Rala, Rexo2, Rsu1, Senp1, Shroom4, Srp68, Syne2, Tada1, Tle2, Tm4sf20, Tnfsf13b, Ubox5, Usp33, Zfp384

Genes annotated directly: located in, IEA (23):
- Ambra1 (autophagy/beclin 1 regulator 1)
- Apbb1ip (amyloid beta precursor protein binding family B member 1 interacting protein)
- Arhgap26 (Rho GTPase activating protein 26)
- Arhgap31 (Rho GTPase activating protein 31)
- Atat1 (alpha tubulin acetyltransferase 1)
- Crb1 (crumbs family member 1, photoreceptor morphogenesis associated)
- Dixdc1 (DIX domain containing 1)
- Flii (flightless I actin binding protein)
- Gak (cyclin G associated kinase)
- Pdpk1 (3-phosphoinositide dependent protein kinase 1)
- Pip5k1c (phosphatidylinositol-4-phosphate 5-kinase, type 1 gamma)
- Prune1 (prune exopolyphosphatase)
- Ptpn12 (protein tyrosine phosphatase, non-receptor type 12)
- Sdcbp (syndecan binding protein)
- Sh3kbp1 (SH3-domain kinase binding protein 1)
- Shc1 (src homology 2 domain-containing transforming protein C1)
- Sorbs2 (sorbin and SH3 domain containing 2)
- Ssh2 (slingshot protein phosphatase 2)
- Stard8 (StAR related lipid transfer domain containing 8)
- Tek (TEK receptor tyrosine kinase)
- Wasf1 (WASP family, member 1)
- Wtip (WT1 interacting protein)
- Zfyve21 (zinc finger, FYVE domain containing 21)

Genes annotated directly: is active in, IBA | located in, IEA; ISO (7):
- Dlc1 (deleted in liver cancer 1)
- Fblim1 (filamin binding LIM protein 1)
- Plec (plectin)
- Ptk2b (PTK2 protein tyrosine kinase 2 beta)
- Tln2 (talin 2)
- Tns3 (tensin 3)
- Tns4 (tensin 4)

Genes annotated directly: located in, IEA; ISO (21):
Mtss2, Nox4, Arhgef7, Fhl2, Hck, Zfp185, Nedd9, Tes, Aif1l, Actn2, Tesl1, Actn3, Pgm5, Itga1, Alox8, Pdlim2, Pdlim7, Synpo2, Mapre1, Git1, Sorbs1

Genes annotated directly: is active in, IBA (7):
- Itgb7 (integrin beta 7)
- Itgbl1 (integrin, beta-like 1)
- Itgb8 (integrin beta 8)
- Itgb4 (integrin beta 4)
- Efs (embryonal Fyn-associated substrate)
- Itgb2 (integrin beta 2)
- Itgb2l (integrin beta 2-like)

Genes annotated directly: colocalizes with, IEA; ISO (5):
- Adam17 (a disintegrin and metallopeptidase domain 17)
- Ezr (ezrin)
- Msn (moesin)
- Phldb2 (pleckstrin homology like domain, family B, member 2)
- Rdx (radixin)

Genes annotated directly: located in, ISO; IEA (6):
Capn2 Cbl Cyba Dctn4 Itga2 Trpv4

Genes annotated directly: is active in, IBA | located in, ISS; IEA; ISO (4):
- Itgb6 (integrin beta 6)
- Parvb (parvin, beta)
- Tns2 (tensin 2)
- Trip6 (thyroid hormone receptor interactor 6)

Shown not to apply (4):
- Nme2 (NME/NM23 nucleoside diphosphate kinase 2): located in, ISS
- Itgb1bp1 (integrin beta 1 binding protein 1): located in, ISS
- Layn (layilin): located in, ISS
- Srcin1 (SRC kinase signaling inhibitor 1): located in, ISO PMID:14657239
